# rRNA catabolic process

Organism: Bos taurus
Source: Gene Ontology annotations
Aspect: biological process
Evidence codes: IBA biological aspect of ancestor; IEA electronic annotation

The chemical reactions and pathways resulting in the breakdown of rRNA, ribosomal RNA, a structural constituent of ribosomes.

Genes annotated directly (5):
- DIS3 (DIS3 homolog, exosome endoribonuclease and 3'-5' exoribonuclease): involved in, IBA; IEA
- DIS3L (DIS3 like exosome 3'-5' exoribonuclease): involved in, IBA; IEA
- ERN2 (endoplasmic reticulum to nucleus signaling 2): involved in, IEA
- SLFN14 (schlafen family member 14): involved in, IBA; IEA
- TRIR (telomerase RNA component interacting RNase): involved in, IEA

Genes annotated directly: involved in, IBA (5):
- EXOSC4 (exosome component 4)
- EXOSC5 (exosome component 5)
- EXOSC8 (exosome component 8)
- EXOSC9 (exosome component 9)
- XRN1 (5'-3' exoribonuclease 1)

Further genes annotated to more specific terms (2):
RIOK3, RNF10

Identifier: GO:0016075
Synonyms: rRNA breakdown; rRNA catabolism; rRNA degradation
Parent terms: is a RNA catabolic process; is a rRNA metabolic process
Child terms with annotated genes: nonfunctional rRNA decay (2)
